Organism: Mus musculus
Source: Alliance of Genome Resources disease annotations
Evidence codes: IEA electronic annotation

Associated genes (1):
- Cacna1a (calcium channel, voltage-dependent, P/Q type, alpha 1A subunit): implicated via orthology, IEA based on CACNA1A (Hsa)

Disease: developmental and epileptic encephalopathy 42A
A developmental and epileptic encephalopathy characterized by onset of seizures in the first hours or days of life and global developmental delay with severely impaired intellectual development that has material basis in heterozygous mutation in the CACNA1A gene on chromosome 19p13.
Identifier: DOID:0080454
Synonyms: CACNA1A-related complex neurodevelopmental disorder; DEE42; DEE42A; developmental and epileptic encephalopathy 42; early infantile epileptic encephalopathy 42; early infantile epileptic encephalopathy 42A
Parent terms: is a early infantile epileptic encephalopathy; is a autosomal dominant disease; is a developmental and epileptic encephalopathy
